Pathway: BIOCARTA_NO2IL12_PATHWAY
Species: Rattus norvegicus
Database: MSigDB C2, Enrichment Map gene sets
Note: members projected from human orthologs

Genes (13):
- Cxcr3 (C-X-C motif chemokine receptor 3)
- Cd3g (CD3 gamma subunit of T-cell receptor complex)
- Nos2 (nitric oxide synthase 2)
- Il12rb2 (interleukin 12 receptor subunit beta 2)
- Stat4 (signal transducer and activator of transcription 4)
- Cd4 (Cd4 molecule)
- Jak2 (Janus kinase 2)
- Cd3d (CD3 delta subunit of T-cell receptor complex)
- Cd247 (Cd247 molecule)
- Cd3e (CD3 epsilon subunit of T-cell receptor complex)
- Cd2 (Cd2 molecule)
- Ifng (interferon gamma)
- Ccr5 (C-C motif chemokine receptor 5)
